GO term: alanyl-tRNA aminoacylation
Species: Macaca mulatta
Database: Gene Ontology annotations
Description: The process of coupling alanine to alanyl-tRNA, catalyzed by alanyl-tRNA synthetase. The alanyl-tRNA synthetase is a class-II synthetases. The activated amino acid is transferred to the 3'-OH group of an alanine accetping tRNA.
Identifier: GO:0006419
Parent terms: is a tRNA aminoacylation for protein translation
Child terms with annotated genes: mitochondrial alanyl-tRNA aminoacylation (1)
Aspect: biological process
Evidence codes: IEA electronic annotation

Genes annotated directly (1):
- AARS1 (alanyl-tRNA synthetase 1): involved in, IEA

Further genes annotated to more specific terms (1):
- AARS2 (alanyl-tRNA synthetase 2, mitochondrial)
